# Lung_not_cancer_Bhattacharya09_84genes

Organism: Homo sapiens
Source: GeneSigDB
Tissue: Lung not cancer
Study organism: Human
Platform: affy_U133Plus2
Source paper: PMID 18849563, SuppTable41

SuppTable 4. Gene annotation for the 84 probe set gene expression classifier

Genes (76):
- TNFSF18 (TNF superfamily member 18)
- ZNF204P (zinc finger protein 204, pseudogene)
- CR1 (complement C3b/C4b receptor 1 (Knops blood group))
- MTARC2 (mitochondrial amidoxime reducing component 2)
- MIR568 (microRNA 568)
- LARP7 (La ribonucleoprotein 7, transcriptional regulator)
- IFT20 (intraflagellar transport 20)
- ZNF44 (zinc finger protein 44)
- PPP3CC (protein phosphatase 3 catalytic subunit gamma)
- KPNA1 (karyopherin subunit alpha 1)
- IGHG1 (immunoglobulin heavy constant gamma 1 (G1m marker))
- ZNF248 (zinc finger protein 248)
- ANKRD6 (ankyrin repeat domain 6)
- ADAMDEC1 (ADAM like decysin 1)
- ELP1 (elongator acetyltransferase complex subunit 1)
- AC003029.1
- ZNF23 (zinc finger protein 23)
- H2AJ (H2A.J histone)
- HMGN3 (high mobility group nucleosomal binding domain 3)
- RBBP6 (RB binding protein 6, ubiquitin ligase)
- PNISR (PNN interacting serine and arginine rich protein)
- SLC12A3 (solute carrier family 12 member 3)
- QKI (QKI, KH domain containing RNA binding)
- KIT (KIT proto-oncogene, receptor tyrosine kinase)
- LMAN1L (lectin, mannose binding 1 like)
- BUB1 (BUB1 mitotic checkpoint serine/threonine kinase)
- CHRNB3 (cholinergic receptor nicotinic beta 3 subunit)
- LRP5 (LDL receptor related protein 5)
- IL24 (interleukin 24)
- MECP2 (methyl-CpG binding protein 2)
- MCUR1 (mitochondrial calcium uniporter regulator 1)
- UBTF (upstream binding transcription factor)
- PPP1R3C (protein phosphatase 1 regulatory subunit 3C)
- RHOT1 (ras homolog family member T1)
- SOX4 (SRY-box transcription factor 4)
- ABHD6 (abhydrolase domain containing 6, acylglycerol lipase)
- HPGD (15-hydroxyprostaglandin dehydrogenase)
- ZNF302 (zinc finger protein 302)
- SLC2A3 (solute carrier family 2 member 3)
- SH3GL3 (SH3 domain containing GRB2 like 3, endophilin A3)
- RUNX1T1 (RUNX1 partner transcriptional co-repressor 1)
- SPAM1 (sperm adhesion molecule 1)
- NSMCE4A (NSE4A component of SMC5/6 complex)
- ARHGEF12 (Rho guanine nucleotide exchange factor 12)
- DLC1 (DLC1 Rho GTPase activating protein)
- MYT1 (myelin transcription factor 1)
- APOBEC1 (apolipoprotein B mRNA editing enzyme catalytic subunit 1)
- APBB2 (amyloid beta precursor protein binding family B member 2)
- SEPHS1 (selenophosphate synthetase 1)
- PGA5 (pepsinogen A5)
- MS4A1 (membrane spanning 4-domains A1)
- NT5C1B-RDH14 (NT5C1B-RDH14 readthrough)
- KLHDC10 (kelch domain containing 10)
- LUC7L3 (LUC7 like 3 pre-mRNA splicing factor)
- ZNF177 (zinc finger protein 177)
- EI24 (EI24 autophagy associated transmembrane protein)
- LTBP4 (latent transforming growth factor beta binding protein 4)
- NAA35 (N-alpha-acetyltransferase 35, NatC auxiliary subunit)
- AUNIP (aurora kinase A and ninein interacting protein)
- HHEX (hematopoietically expressed homeobox)
- GPR52 (G protein-coupled receptor 52)
- COL10A1 (collagen type X alpha 1 chain)
- KLHL22 (kelch like family member 22)
- PYROXD1 (pyridine nucleotide-disulphide oxidoreductase domain 1)
- AMIGO2 (adhesion molecule with Ig like domain 2)
- WBP4 (WW domain binding protein 4)
- ADCYAP1 (adenylate cyclase activating polypeptide 1)
- GTF2H2C (GTF2H2 family member C)
- RCBTB1 (RCC1 and BTB domain containing protein 1)
- KANK3 (KN motif and ankyrin repeat domains 3)
- RP11-785H5.1
- PYHIN1 (pyrin and HIN domain family member 1)
- PTCH1 (patched 1)
- ATXN3 (ataxin 3)
- LGALS8 (galectin 8)
- GOLGA8B (golgin A8 family member B)
